Organism: Escherichia coli K-12
Source: Gene Ontology annotations
Aspect: molecular function
Evidence codes: IBA biological aspect of ancestor; IDA direct assay; IEA electronic annotation; IMP mutant phenotype

Genes annotated directly (1):
- hemB: enables, IMP PMID:3276659; IDA PMID:8424649; IDA PMID:8439296; IEA; 1 more

GO term: porphobilinogen synthase activity
Catalysis of the reaction: 2 5-aminolevulinate = 2 H2O + H+ + porphobilinogen.
Identifier: GO:0004655
Synonyms: aminolevulinate dehydratase activity; delta-aminolevulinic acid dehydratase activity
Parent terms: is a hydro-lyase activity
